# DG(18:3(9Z,12Z,15Z)/22:4(7Z,10Z,13Z,16Z)/0:0)

Organism: Homo sapiens
Source: Harmonizome dataset HMDB Metabolites of Enzymes
Set type: metabolite
Association: protein-metabolite associations by manual literature curation
Measurement: association by literature curation

Genes (120):
STAC, UNC13A, ROCK2, PRKD1, RASGRP2, PRKCD, UNC13B, DAGLB, PNPLA3, PLCD3, DGAT2L6, DGAT1, VAV1, ARHGEF28, TNS2, RAPGEF2, DGKA, PLCB3, PCYT1A, TRPC3, TRPC7, PLCB1, PDZD8, RASSF1, PNPLA4,
PLPP1, ROCK1, AWAT1, BRAF, PLEKHM1P1, PLCD1, DGKB, DGKD, VAV3, RAF1, CDIPT, LIPG, PLCE1, PLCH2, PRKD2, STAC2, DGKQ, PRKCE, PLCH1, VAV2, CEL, LIPC, KSR2, GMIP, STAC3,
PLCG1, PGS1, SGMS1, PNLIPRP1, RASSF5, ARHGEF2, PRKCZ, DGKE, SGMS2, DGKK, CHPT1, PRKCH, RASGRP4, LIPF, LPL, PNLIPRP3, CHN2, PNLIP, AWAT2, PNLIPRP2, MYO9B, PITPNM1, RASGRP3, CDC42BPG, CHN1,
DGKI, UNC13C, RASGRP1, LIPE, DEF8, PRKCQ, AKAP13, PLEKHM3, PRKCI, PLCB2, PRKD3, DGKG, PLCD4, PLCZ1, DGKZ, ARHGAP45, GAL3ST1, ARHGAP29, DGAT2, MYO9A, DGKH, PRKCG, PLCG2, PRKCB, PLCB4,
AGK, PLPP3, CIT, PLEKHM1, KSR1, MOGAT1, PNPLA2, CDS2, CDC42BPA, PLPP2, SNTG1, CDS1, MOGAT3, RACGAP1, MOGAT2, DAGLA, PRKCA, CDC42BPB, ARAF, TRPC6

Link: http://www.hmdb.ca/metabolites/HMDB07321
